Organism: Mus musculus (genes given as human orthologs)
Source: Harmonizome dataset MPO Gene-Phenotype Associations
Set type: phenotype
Association: gene-phenotype associations from phenotyping studies of knockout mice
Measurement: association by various assays depending on phenotype

Genes (49):
PAX6, EBF2, GFY, CASP9, CNGA2, FEZF1, HTT, B3GNT2, H2BC11, HHEX, DLX5, NXNL2, CSK, OR8A1, LGALS1, OTX2, DKK1, ASCL1, AQP3, NPC1, GLI3, CASP3, MKKS, INSM1, BBS1,
TP63, TTC8, FOXG1, HES1, MARVELD2, CHL1, GSC, FST, ZNF423, CEP290, HESX1, ATF5, NPY2R, BBS4, GDF11, SIX3, RDH10, E2F4, NPY1R, SIX1, ZEB1, GSX2, CCKAR, ITGB4

Gene list: abnormal olfactory system morphology
any structural anomaly of the organs involved in smell (Mammalian Phenotype Ontology, MP_0005499)
Link: http://www.informatics.jax.org/searches/Phat.cgi?id=MP:0005499
